oxidoreductase activity, acting on iron-sulfur proteins as donors, NAD or NADP as acceptor
Arabidopsis thaliana, Gene Ontology annotations

Catalysis of an oxidation-reduction (redox) reaction in which an iron-sulfur protein acts as a hydrogen or electron donor and reduces NAD or NADP.

Identifier: GO:0016731
Parent terms: is a oxidoreductase activity, acting on iron-sulfur proteins as donors
Child terms with annotated genes: ferredoxin-[NAD(P)H] reductase activity (5); NADPH-iron-sulfur [2Fe-2S] protein oxidoreductase activity (1)
Aspect: molecular function
Evidence codes: IDA direct assay; IEA electronic annotation

Genes annotated directly (1):
- AT4G32360 (Pyridine nucleotide-disulfide oxidoreductase family protein): enables, IDA PMID:13677469; IEA

Further genes annotated to more specific terms (6):
FNR2 RFNR2 AT3G02280 RFNR1 AT1G15140 FNR1
